Organism: Homo sapiens
Source: Gene Ontology annotations
Aspect: molecular function
Evidence codes: IBA biological aspect of ancestor; IDA direct assay; IEA electronic annotation

Genes annotated directly (2):
- LYPD6 (LY6/PLAUR domain containing 6): enables, IDA PMID:27344019; IBA; IEA
- LY6G6D (lymphocyte antigen 6 family member G6D): enables, IBA; IEA

Genes annotated directly: enables, IBA (6):
LY6E LY6H LY6S LYNX1 LYPD1 SLURP2

GO term: acetylcholine receptor inhibitor activity
Binds to and stops, prevents or reduces the activity of an acetylcholine receptor.
Identifier: GO:0030550
Parent terms: is a signaling receptor inhibitor activity; is a acetylcholine receptor regulator activity
